Organism: Homo sapiens
Source: Harmonizome dataset DISEASES Text-mining Gene-Disease Association Evidence Scores
Set type: disease
Association: gene-disease associations from automated text-mining of biomedical literature
Measurement: association by text-mining

Genes (51):
- DIS3L (DIS3 like exosome 3'-5' exoribonuclease)
- UBE2J1 (ubiquitin conjugating enzyme E2 J1)
- SYP (synaptophysin)
- ATOH1 (atonal bHLH transcription factor 1)
- ZFX (zinc finger protein X-linked)
- GFAP (glial fibrillary acidic protein)
- ENO2 (enolase 2)
- SCRT1 (scratch family transcriptional repressor 1)
- SUFU (SUFU negative regulator of hedgehog signaling)
- SAG (S-antigen visual arrestin)
- BMP2K (BMP2 inducible kinase)
- NEUROG1 (neurogenin 1)
- BRAF (B-Raf proto-oncogene, serine/threonine kinase)
- APC (APC regulator of Wnt signaling pathway)
- NF1 (neurofibromin 1)
- GLI1 (GLI family zinc finger 1)
- SETD1A (SET domain containing 1A, histone lysine methyltransferase)
- MARK3 (microtubule affinity regulating kinase 3)
- GNRHR (gonadotropin releasing hormone receptor)
- PTCH1 (patched 1)
- SHH (sonic hedgehog signaling molecule)
- TP53 (tumor protein p53)
- GLI2 (GLI family zinc finger 2)
- FABP4 (fatty acid binding protein 4)
- RBP3 (retinol binding protein 3)
- ADCYAP1 (adenylate cyclase activating polypeptide 1)
- IDH1 (isocitrate dehydrogenase (NADP(+)) 1)
- AGO2 (argonaute RISC catalytic component 2)
- SST (somatostatin)
- MIB1 (MIB E3 ubiquitin protein ligase 1)
- TPM1 (tropomyosin 1)
- GNAS (GNAS complex locus)
- NGFR (nerve growth factor receptor)
- PMS2 (PMS1 homolog 2, mismatch repair system component)
- PCNA (proliferating cell nuclear antigen)
- NTS (neurotensin)
- MAP2 (microtubule associated protein 2)
- GGT2P (gamma-glutamyltransferase 2, pseudogene)
- NES (nestin)
- WT1 (WT1 transcription factor)
- CHGA (chromogranin A)
- TFRC (transferrin receptor)
- FTL (ferritin light chain)
- FTH1 (ferritin heavy chain 1)
- NPS (neuropeptide S)
- FGF1 (fibroblast growth factor 1)
- TAC1 (tachykinin precursor 1)
- PROM1 (prominin 1)
- CRH (corticotropin releasing hormone)
- MB (myoglobin)
- IDH2 (isocitrate dehydrogenase (NADP(+)) 2)

Set: cerebellum cancer
